Organism: Danio rerio
Source: Gene Ontology annotations
Aspect: molecular function
Evidence codes: IBA biological aspect of ancestor

Genes annotated directly (1):
- slc25a10a (solute carrier family 25 member 10a): enables, IBA

GO term: oxaloacetate transmembrane transporter activity
Enables the transfer of oxaloacetate, the anion of oxobutanedioic acid, from one side of a membrane to the other.
Identifier: GO:0015131
Parent terms: is a C4-dicarboxylate transmembrane transporter activity
